preretinal fibrosis
Homo sapiens, Alliance of Genome Resources disease annotations

A membrane on the vitreal surface of the retina resulting from the proliferation of one or more of three retinal elements: (1) fibrous astrocytes; (2) fibrocytes; and (3) retinal pigment epithelial cells. Localized epiretinal membranes may occur at the posterior pole of the eye without clinical signs or may cause marked loss of vision as a result of covering, distorting, or detaching the fovea centralis. Epiretinal membranes may cause vascular leakage and secondary retinal edema. In younger individuals some membranes appear to be developmental in origin and occur in otherwise normal eyes. The majority occur in association with retinal holes, ocular concussions, retinal inflammation, or after ocular surgery. (Newell, Ophthalmology: Principles and Concepts, 7th ed, p291)

Identifier: DOID:2006
Synonyms: cellophane maculopathy; epiretinal membrane; ERM; macular puckering of retina; macular retinal puckering
Parent terms: is a degeneration of macula and posterior pole
Evidence codes: IEP expression pattern

Associated genes (3):
- TIMP2 (TIMP metallopeptidase inhibitor 2): marker, IEP PMID:11004090
- TIMP3 (TIMP metallopeptidase inhibitor 3): marker, IEP PMID:11004090
- TIMP1 (TIMP metallopeptidase inhibitor 1): marker, IEP PMID:11004090
